Organism: Brugia malayi
Source: WormBase anatomy annotations

Genes expressed here (1):
- Bma-dpy-18.2 (Uncharacterized protein): WBPaper00005678

Structure: body wall musculature
Longitudinal bands of muscle cells surrounding animal body, with one band running in each quadrant of the body, regulated contraction and relaxation of these muscles cause locomotion.
Identifier: WBbt:0005813
Parent terms: is a muscular system
